Factor: E4F1 (E4F transcription factor 1)
Organism: Homo sapiens
Source: ChIP-Atlas target genes
Method: ChIP-seq peaks within 1 kb of the transcription start site, averaged over public experiments; at most 1,000 genes are listed

Genes ranked by mean peak score (1000):
CIAO3, CLEC16A, LINS1, ASB7, CTNNBL1, ZMAT2, TMTC3, CEP290, ABT1, NCOA5, TAF5, DNAJC19, LEO1, MRFAP1, UTP25, PSMB6, CNOT11, ZNF862, NUDT9, TSEN2, CDK8, NEURL4, RAD52, EMC8, COX4I1,
TOMM7, FKTN, FAF1, EPRS1, EIF3D, CHERP, PBRM1, GNL3, PDSS2, ZNHIT6, CHEK1, ELP3, SLC31A1, FKBP15, EED, EEF1G, SENP8, MYO9A, CACUL1, RALGAPA1, PHKB, ITFG1, MRFAP1L1, HAX1, GGCX,
E4F1, TIMM23, PKN2, CRLS1, RPS16, CZIB, IPO8, PPP5C, ZZEF1, CYB5D2, CWF19L2, NOL6, PHAF1, COA8, BAG5, PARG, KIFBP, TTI2, PIGK, TBC1D23, NAA30, TUBE1, FAM229B, DRAM2, CEPT1,
PRKAR1B, DPH5, DCAF8, EIF3K, DLAT, MAP4K1, WDR7, CCDC174, ZC3H15, MKS1, NOAZFP, KIAA2013, RBM33, NSUN5, RIC8A, BET1L, MBD4, IFT122, GOLGA7, LSM4, PCNX4, ZEB1, ZC3H10, TGDS, NDUFS5,
DMAC1, DPY30, DNAJC9, MPC1, MRPL15, SELENOF, HS2ST1, RNF111, SH3BP5L, RIOK2, EIF4B, DDI2, CEP192, METTL3, PDPR, MZF1, AFF1, AASDH, TRAPPC5, ETFDH, C4orf46, TAF13, PSMB2, MRPS16, DGCR6L,
DNASE1L1, TSC1, GFI1B, ETFRF1, DNAI7, OCIAD1, MCTS1, SFR1, RPS13, RNF7, ANXA7, UBR1, LRRCC1, UTP14A, HMGCS1, CSNK1G2, PSMD8, WFDC3, DNTTIP1, TMEM177, NDE1, MARF1, SREBF2, PAF1, METTL13,
CLASP1, WDR77, ATP5PB, RNF139, USP48, CDK7, DLD, CYCS, NBR1, HAT1, GNAI3, MSMO1, PREPL, CAMKMT, BRCA1, SP2, ATG2B, ZSCAN5A, BIRC2, IARS1, HYAL2, HEATR1, CCDC61, NSUN6, ARL5B,
HMGCR, SHKBP1, SURF6, SPATC1L, PRKN, PACRG, PIK3R2, FDFT1, ABHD16A, ZNF446, SKIC2, NELFE, HTATSF1, AFG2A, NUDT6, CDV3, PPP1R13L, POLR1G, SOS1, CCDC184, MFN2, MTFR2, ASF1A, CNOT1, MRPS15,
UFD1, CDC45, WDR27, C6orf120, NDFIP2, UQCRH, TMEM126B, DLG2, CSTF1, AURKA, SENP1, PFKM, WDR33, HNRNPD, LRRC41, MRPL53, IFT172, RMND1, DCPH1, SLX1B, SLX1A, BOLA2B, BOLA2, GATAD2A, DHX8,
FICD, FDPS, PEX26, KTI12, RPS6KL1, OTUD6B, EPC2, STK35, BOLA2-SMG1P6, ING4, RAB5B, MVK, SCYL3, PRR13, RPL23, HSD17B11, SF3B5, ZNF432, SKP2, LMBRD2, DNAJA3, RPL23A, TMEM69, GPBP1L1, FAM32A,
RBM34, DNM2, PRPF3, PRRC2B, CDIPT, SPRTN, EXOC8, PUS3, DDX25, KLHL18, KIF9, ZNF518A, EIF2AK3, TIMM10B, ARFIP2, YJU2, FAM234A, NUP160, NDUFAB1, GTPBP4, TRAPPC6A, BLOC1S3, UMAD1, DNAJB2, ABCF1,
WARS2, ZNF350, DMXL1, P2RX6, GAR1, ARB2A, RPL32, GSKIP, ZNF219, SSR3, ULK4, ANKRD13A, IDI1, ZNF444, SCNM1, LYSMD1, MRPS18B, GRWD1, NME7, BLZF1, RAB11B, FAM227B, DTWD1, SART1, SP1,
SYMPK, FOXA3, WASF2, USP54, UBXN4, TMEM209, WRAP53, NLK, CEP63, ANAPC13, CDK11B, DYNC2I2, UTP18, MBTD1, TEDC1, PTBP1, TRAPPC4, RPS25, KAT7, NQO1, DPP3, TP53, LMAN2, NUP133, MOCS3,
DPM1, SLBP, PPIL2, TUT1, PCM1, STARD4, EXOC4, FLAD1, RAD50, TMEM94, ZNF229, MED15, LTN1, INO80C, ATG4C, HAUS6, TCP1, MRPL18, INTS4, FAM53C, CDC25C, DDX49, COPE, ZNF74, FANCF,
RPS19, ZNF687, CDK11A, RNF181, CCDC137, HIPK1, IQCH, AAGAB, PRKCI, SNX15, SF3B2, PANK3, RSPH14, NT5C, CDC6, UGP2, SLC25A32, DCAF13, LARP4, ZNF226, WDR83OS, WDR83, UBR2, ZDHHC5, MYL12A,
DNAJC14, ZFAND3, MTRNR2L2, MYL12B, MFN1, PPRC1, CYP51A1, ANKHD1-EIF4EBP3, ANKHD1, USP36, THAP5, DNAJB9, FAAP24, CEP89, IFT70B, NUP214, ATXN7L2, ZC3H11A, STYXL1, SEC23B, ZNF584, GNPAT, FSAF1, KHDC4, G3BP1,
BZW1, PGD, LENG1, TTC1, DMAP1, DYNC1I2, DRAP1, C11orf68, MRPL24, RSU1, REXO2, RPN2, MROH8, ZNF430, RCOR3, VPS33A, ATF7-NPFF, ATF7, CSRNP2, CYB561D1, FRG1, RPL37, CCNDBP1, AATF, CD2BP2,
BPGM, VPS4B, TEPSIN, NDUFAF8, INCENP, CYBC1, DNAJB4, NCBP2AS2, NCBP2, UFC1, ERV3-1-ZNF117, ERV3-1, CHCHD5, TUBB, PIGW, MYO19, ABCB8, PGBD4, EMC7, PCNX3, NMT1, DCAKD, VTA1, NMBR, OSBP,
TARDBP, PNPO, PTCD3, POLR1A, VCPIP1, C8orf44-SGK3, RAB4B, GZF1, MON1B, C1orf159, ZNF200, MVD, TBC1D10B, MYL11, WBP1L, DBT, LRPPRC, PHKG2, SPRING1, RNFT2, SASS6, MVB12A, XAB2, EDEM2, MAP3K11,
SZRD1, ZNF701, TBCE, CSNK1G1, SNRPB2, SYF2, HGS, ARL16, MTRNR2L8, GCDH, LDLR, ATG101, RWDD1, EIF4A1, BROX, AIDA, TOR1A, TPRKB, ZNF180, ZNF524, FIZ1, ARPC3, FUZ, CEP135, ZFYVE19,
DNAJC17, FBXO33, ZNF451, CENPN, RETSAT, ZSWIM3, ACOT8, TMEM208, SAP30L, FBXL9P, PPP1R11, TTF1, SLC25A25, NAIF1, PDXDC1, CLN3, INTS10, VPS29, RAD9B, CIC, AHCY, H4C11, AURKAIP1, GABPB2, UBAP2L,
LTAP1, ZNF654, CGGBP1, H4C12, DDOST, ATR, TSSK6, NDUFA13, COMMD6, SND1, COX14, SZT2, MED8, CLPTM1, XRCC4, TMEM167A, HNRNPL, EFCAB14, DUSP28, ANKMY1, TMEM160, MRE11, ANKRD49, RBBP5, CYB5B,
TMEM186, PMM2, CBLL1, GTF2IRD2B, RPS26, CHFR, EXOC1, SNRPE, LRIF1, SF3B6, FAM228B, ATP6V0D1, TNPO3, ARID4A, LRCH4, FBXO24, GOLGA3, TPGS1, RPS14, RNF4, NR6A1, UGGT1, MDM4, NMRAL1, HMOX2,
WDR12, CARF, IMP4, VMA22, C19orf53, DOHH, PPP2R5C, GHITM, TPRA1, METTL18, FIRRM, RCAN1, DAPK3, COQ10B, TOMM40, TM9SF4, U2AF2, HPS5, GTF2H1, CETN3, SUPT5H, AP1M1, SLC39A9, ERH, PSMA5,
CASC3, NFYC, IPPK, VMP1, PTRH2, PNN, AKIRIN2, SEC24C, PMVK, LYPLA2, UBN2, MMUT, CENPQ, ZNF92, RPS3A, AHCYL2, WWOX, DDX21, RGPD2, RGPD1, DPAGT1, BBS12, TRAF7, ITGB3BP, EFCAB7,
RPA2, CUTA, VPS8, RBM15, PLPBP, SLC11A2, SLC25A44, CDON, SSBP1, RAB5C, TFB2M, CNST, RPS27, RPL27, PPP4R3B, ZNF766, POLR2J3, KIF13B, ZNF317, LZTR1, CALCOCO1, SACM1L, ANKRD54, MMACHC, CCDC163,
CYB5R4, ZDHHC24, CAD, ARPC1A, ACTN3, BLOC1S5, CRTC2, SCAMP2, DAZAP2, H4C2, GTPBP10, MFAP1, LIN37, WIPF2, ADPRHL1, TMEM222, ZNF668, ZNF646, ZNF595, ATP8A1, SERPINI1, PDCD10, RNF187, CADM2, SAFB2,
SAFB, NOP16, HIGD2A, TAF11, ANKS1A, OTUB1, ENO1, SLC38A10, RECQL, GOLT1B, MRPS23, CDIN1, TRUB2, COQ4, CFAP410, TSSC4, TAF2, KICS2, CCNT1, WDR55, ZNF468, VPS35L, DDX39A, ZNF384, TICRR,
FBXO38, RAPGEF6, NSUN3, DHFR2, WDR43, GHDC, KLF6, MID1IP1, TMEM87A, GANC, PRMT1, ZNF765-ZNF761, ZNF765, NASP, TRIP4, ZNF324B, MTHFR, CLCN6, TMEM260, ZNF611, KCTD20, JOSD2, TAF12, PRPF40A, ARL6IP6,
FUS, EBNA1BP2, CFAP57, MED11, TSLIG1, RBBP4, LRRC8A, KYAT1, ZNF552, AK2, TMEM248, FLCN, FBXO46, NDUFB1, CPSF2, XRCC5, TTC13, WDR74, NPRL2, GPR137, CYB561D2, USP47, EVI5L, TRMT6, MCM8,
ZNF408, ARHGAP1, TMEM53, NARS1, ARMH1, SIRT2, NFKBIB, KIF23, TOM1L2, DRC3, C6orf89, PODNL1, DCAF15, MRPL27, EME1, MSANTD4, PDE12, INTS3, TXNL4B, DHX38, TRMT112, PRDX5, DDX56, MRM1, KIF14,
SLC35B4, BORCS6, RBSN, ZNF513, RACGAP1, COX7C, RBM3, CRNKL1, CFAP61, ZNF277, MRTFA, GTF2A1, DOCK4, NEU1, STK4, PIK3R3, NEMP1, ERICH1, PEX3, ADAT2, TIGD5, EEF1D, ATP2B4, RABGEF1, USF3,
FADS2, PLEKHG2, TADA3, ARPC4-TTLL3, ARPC4, RPS6, LLPH, RPL19, COPZ1, ZNF787, MIB2, ALX4, ZNF436, AP3D1, CAMTA1, TMEM38A, SMIM7, MYO9B, HAUS8, TRIM4, WHR1, DXO, ZNF410, TTC16, PTRH1,
ZNF512, LAMTOR4, CCDC28A, SETD1A, SEC31A, NPM1, INVS, ERP44, HIGD2B, BBS4, IPO13, RBM7, C11orf71, SIRT4, ZNF845, TIAL1, STIL, DROSHA, C5orf22, CBR4, GOLGB1, TMED8, SAMD15, WASHC2C, RBM23,
SETD4, MTMR9, MICA, NCAPD2, MRPL51, ZCCHC7, ADIPOR2, ZBTB40, NUP54, TTF2, ATF6B, BBS5, FBH1, ANKRD16, RFWD3, ZNF28, SLC25A5, GLYCTK, RBM8A, INAFM2, PRKD2, SEPTIN7, OS9, TRNT1, DPP9,
NOL11, TAF1A, RIC8B, RAB5A, EFHB, CFAP20, PC, CWC25, USP32, GTSE1, TMUB2, ACYP2, FUBP1, VAMP7, CXXC1, RPL22, ILF3, MIA3, RPS7, CFAP36, SF1, OXNAD1, DPH3, ISY1-RAB43, ISY1,
VPS13B, ZNF564, CALM2, YIF1A, PEX12, POLG, ELL, BMF, OGA, LZTFL1, ZNF160, MORC3, SDHD, PIGC, SEC61B, ALG2, SUDS3, MEMO1, CCNL2, ZNF100, SIRT3, PSMD13, MEIS1, SLC35E2A, TMEM59,
IFT52, ZNF622, PPP2R1A, GTF2IRD2, CRADD, SELENOW, TTC14, ZBTB3, PHRF1, CLASP2, TMEM91, B9D2, PPM1A, RPL18A, EIF3B, DDX39B, PHF5A, ACO2, POC1B-GALNT4, HDAC2, FAM219A, DNAI1, TYW1B, ZNF600, NDUFA2,
IK, LSR, NFATC2IP, MICOS10-NBL1, MICOS10, CLK4, AP3S1, MLH1, EPM2AIP1, TMX2, MED19, KRABD5, DDA1, PIGBOS1, PIGB, LCMT1, HSPA9, RIMOC1, VPS41, TOP3A, SMCR8, BUB3, TDG, UBE3B, FDXR,
STK11IP, RDH11, PEX16, ARRDC4, NCAM2, DPEP2, CLTA, ATP13A1, TMEM234, TIMM17A, EIF3I, SLC35B3, RAB1A, KHSRP, PES1, TSC22D4, MTR, DCLRE1C, MLEC, TAF15, STRN3, AP4S1, UBL7, TOGARAM1, KLHL28
